Dual specificity protein kinase TTK (MPS1)
Therapeutic Target Database, clinical trial target

Gene: TTK
Synonyms: Tyrosine threonine kinase; Phosphotyrosine picked threonine-protein kinase; PYT; MPS1L1
Class: Kinase
EC number: EC 2.7.12.1
Function: Probably associated with cell proliferation. Essential for chromosome alignment by enhancing AURKB activity (via direct CDCA8 phosphorylation) at the centromere, and for the mitotic checkpoint. Phosphorylates proteins on serine, threonine, and tyrosine.

Drugs by highest clinical status
Phase 1: BOS172722 (inhibitor); BAY1161909 (inhibitor); CFI-402257
Patented: Tricyclic isoxazoloquinazoline derivative 2 (inhibitor); Tricyclic isoxazoloquinazoline derivative 4 (inhibitor); Tricyclic isoxazoloquinazoline derivative 3 (inhibitor)
Investigative: GNE-7915 (inhibitor); 2,6-Dihydroanthra/1,9-Cd/Pyrazol-6-One (inhibitor)
